Organism: Homo sapiens
Source: miEAA, miRTarBase mature

microRNAs (44):
hsa-miR-1227-3p, hsa-miR-1827, hsa-miR-3120-5p, hsa-miR-335-5p, hsa-miR-3622b-5p, hsa-miR-3664-5p, hsa-miR-3929, hsa-miR-423-3p, hsa-miR-4252, hsa-miR-4432, hsa-miR-4449, hsa-miR-4478, hsa-miR-4486, hsa-miR-451b, hsa-miR-4522, hsa-miR-4649-3p, hsa-miR-4649-5p, hsa-miR-4696, hsa-miR-4722-5p, hsa-miR-4768-3p, hsa-miR-4793-3p, hsa-miR-485-5p, hsa-miR-508-5p, hsa-miR-5197-5p, hsa-miR-6501-3p,
hsa-miR-6510-3p, hsa-miR-6512-3p, hsa-miR-661, hsa-miR-665, hsa-miR-6720-5p, hsa-miR-6729-5p, hsa-miR-6746-5p, hsa-miR-6762-3p, hsa-miR-6771-5p, hsa-miR-6808-5p, hsa-miR-6849-3p, hsa-miR-6884-5p, hsa-miR-6888-3p, hsa-miR-6893-5p, hsa-miR-7160-5p, hsa-miR-766-3p, hsa-miR-7703, hsa-miR-939-3p, hsa-miR-940

microRNA set: C6orf141
